Organism: Sus scrofa
Source: Gene Ontology annotations
Aspect: biological process
Evidence codes: IEA electronic annotation

Genes annotated directly (2):
- SLC16A10 (solute carrier family 16 member 10): involved in, IEA
- SLCO3A1 (solute carrier organic anion transporter family member 3A1): involved in, IEA

GO term: tyrosine transport
The directed movement of tyrosine, 2-amino-3-(4-hydroxyphenyl)propanoic acid, into, out of or within a cell, or between cells, by means of some agent such as a transporter or pore.
Identifier: GO:0015828
Parent terms: is a aromatic amino acid transport; is a L-amino acid transport
